GO term: superoxide dismutase copper chaperone activity
Species: Bos taurus
Database: Gene Ontology annotations
Description: A copper chaperone activity that specifically delivers copper to the Cu-Zn superoxide dismutase, to activate superoxide dismutase activity.
Identifier: GO:0016532
Synonyms: superoxide dismutase copper carrier activity
Parent terms: is a copper chaperone activity
Aspect: molecular function
Evidence codes: IBA biological aspect of ancestor; IEA electronic annotation

Genes annotated directly (3):
- PARK7 (Parkinsonism associated deglycase): enables, IEA
- CCS (copper chaperone for superoxide dismutase): enables, IBA
- ATP7A (ATPase copper transporting alpha): enables, IEA
